# inclusion body myositis

Organism: Homo sapiens
Source: Harmonizome dataset DISEASES Text-mining Gene-Disease Association Evidence Scores
Set type: disease
Association: gene-disease associations from automated text-mining of biomedical literature
Measurement: association by text-mining

A myositis that is characterized by slowly progressive weakness and wasting of both distal and proximal muscles, most apparent in the muscles of the arms and legs that can occur in a sporadic or hereditary forms. (Human Disease Ontology, DOID_3429)

Genes (157):
NT5C1A, GNE, APP, MSTN, TRIM55, HLA-B, HLA-DRB3, CRYAB, PABPN1, VCP, PRF1, MYH2, NBR1, RNF5, HARS1, TRIM24, DDX60, SRP54, CKM, CNBP, LILRP1, HLA-DRB1, HSPB3, CCL4, BACE2,
TARDBP, CXCL9, EMD, PAX7, APOE, ICOSLG, BTNL2, CCL3, FST, CD4, MYBPC1, KIF4A, CD276, TOMM34, MAPT, TNFRSF1B, LAMA2, TLR3, FBXO32, DMD, LAMA4, CCL2, MYOD1, PRNP, RO60,
CLEC4C, SRP72, MYH1, CDK5, CD1C, BACE1, PIK3C2A, HLA-C, ICAM1, ADAM19, SMARCA5, SYNM, PRELP, CD68, IL1B, CXCL10, TRIM63, HSPB2, AKR1D1, GSN, MAG, TGM2, VCAM1, B3GAT1, IL1A,
NCAM1, CFAP410, CHD4, PMS1, MYH6, MLF1, PHF1, UBB, WNT5B, NID2, PSMB10, FSTL3, TNF, CCL19, CST7, CTSD, CXCL11, IFNGR2, PABPC1, CD1B, TRIM21, LAMP2, TNNT2, TGM1, TTR,
SQSTM1, ANO5, DUSP1, MIR133B, ATG5, PSEN1, CCL21, BTLA, NMS, COX4I1, CXCR3, ADAM8, AARS1, HMGB1, TOMM40, CXCL13, CD58, YIPF1, CXCL3, CCR2, ATG12, FLOT1, ACP3, LMNA, CCR1,
MYOT, CHMP2B, CD274, DCD, AOC2, DNAH8, TREX1, VAPA, ADAM9, PRKDC, MAP4, RYR1, IFNA1, DUSP6, MX1, GNLY, HLA-A, ADAM12, HNRNPK, ICAM2, IFIH1, HSPB8, IL12B, RACK1, UBA52,
CD226, NT5E, FUS, POMT1, HLA-DQA1, CXCL12, NELFCD
